GO term: response to cGMP
Species: Sus scrofa
Database: Gene Ontology annotations
Description: Any process that results in a change in state or activity of a cell or an organism (in terms of movement, secretion, enzyme production, gene expression, etc.) as a result of a cGMP (cyclic GMP, guanosine 3',5'-cyclophosphate) stimulus.
Identifier: GO:0070305
Synonyms: response to 3',5' cGMP; response to 3',5'-cGMP; response to cyclic GMP; response to guanosine 3',5'-cyclophosphate
Parent terms: is a response to purine-containing compound; is a response to organophosphorus; is a response to oxygen-containing compound
Child terms with annotated genes: cellular response to cGMP (6)
Aspect: biological process
Evidence codes: IEA electronic annotation

Genes annotated directly (1):
- TLR7 (toll like receptor 7): involved in, IEA

Further genes annotated to more specific terms (6):
RAPGEF2 HCN4 PDE2A NPR2 PDE3A HCN2
